# ZNF143 K562 HG19

Organism: Homo sapiens
Source: ChEA3, ENCODE ChIP-seq library
Content: genes bound by the factor in one ENCODE ChIP-seq experiment

Putative targets (1828):
CRACR2A, CHM, POLR3D, B4GALT4, RTN3, RPS9, RNF32, PFAS, ZNF804B, ZNF443, RFPL4B, ELMOD3, TIMM17A, ABRAXAS1, CREM, HAUS4, IER3IP1, LGALS12, AP2S1, CUL3, H1-10, RPL23A, MTMR8, CXXC5, FBXL9P,
PLLP, PSPH, ZNF276, OGA, LSM6, APOBEC3C, SAMSN1, TAFA2, ELMOD2, NUDT16, KPNA1, SF3B1, CD83, RUNDC3A, ANP32A, RAD54B, TINF2, TRAPPC8, IRAK2, FZD1, FSBP, ZBTB3, TMEM141, LAMTOR5, FOXJ1,
METTL2B, GSTZ1, LRP11, AP2A2, TMEM51, TOP3A, ZSWIM7, ABHD3, APPL2, ZNF280C, DUS2, PALMD, CES3, POMT1, NSUN5, ZBBX, COA4, ZNF573, XRCC5, CCDC85C, ORC3, TAF13, LSM10, NR4A3, ARPC4,
CCBE1, SLC4A11, POC1B-GALNT4, ERBB2, TATDN3, ABTB2, ALS2, GNG5, AMD1, WDR4, EXOSC3, TESMIN, ATG7, WAS, OPA3, FBXL15, DCAF11, SCAMP3, GATC, DCTD, WARS2, DTX3L, UGP2, NDUFA11, GOT2,
CD46, ARHGAP11A, CTNNA2, NES, MREG, SRP68, CD274, CHAC2, DCTN5, CREG1, ABI1, RNF185, NNT, TTC1, BCDIN3D, EWSR1, CC2D1A, SUB1, NIPA1, KIF18A, TUBD1, CHORDC1, RNF141, SLC9B1, CBX8,
USP2, PSMD10, EIF3E, BTN2A3P, CD74, YTHDC1, BPGM, CD82, ARHGAP18, CCDC7, CCDC121, COQ5, COX7C, TENT5C, RARA, MRPS11, MOK, CEP120, CIAO2B, KIF11, ATP5MF-PTCD1, CHERP, SLC7A6OS, TTC28-AS1, RABGGTB,
CALCRL, MAGEA12, KTI12, MED24, CUL4A, TIMM9, TK1, TUBGCP6, KLHL17, MAPT, ZNF138, PLAA, NF1, TSPAN31, NTPCR, ATF7IP2, COPG2, PIGX, NR2C1, CDC42SE2, UXT, EXOC7, KBTBD7, GHITM, KYAT1,
UBE2H, USP24, NRAS, MINDY4, MRFAP1L1, HOOK2, PRKN, DDX52, ARFGEF2, HIBADH, SLC27A2, SIRT2, TMEM9B, RPAP3, RPS12, INTS5, NOC2L, SFI1, RECQL, UPP1, NFKBIA, GRIK4, POC1B, IFRD1, TFAP4,
EXT2, LUC7L, ASF1A, TERF2, ZC3H14, ARFRP1, ATP5IF1, PRDX2, INPP5K, GAMT, MOB1B, MAP3K20, NDUFS5, TMEM147, HELB, FASTKD2, STXBP5L, CUEDC2, REL-DT, ZNF587, MRPL3, EEPD1, SH3BGRL2, P3H1, COX19,
PGD, ALDH4A1, POFUT3, ADAT2, LUZP1, AGGF1, FLYWCH1, RPS5, LCA5, MAEA, TM9SF4, TTLL5, KARS1, DCTN1, EHD1, EIF3I, MRPS2, KHNYN, COX7A2, TYW1B, RCC1, MIEN1, PDS5B, SGSM3, NMI,
KLHL28, RPS8, CETN2, ALDOA, ALX4, SERPINB9, DARS1, TSG101, MON1B, BCAP31, TPST1, GORAB, RUFY2, COX5A, MXD3, BUD31, XRRA1, H2BC7, TAF1A, MCM3AP-AS1, KIAA0040, FAM47E, SIRT5, CNPY2, HAUS1,
INO80B, SLC9A6, SELENOK, MIR130A, NEDD1, IRAG1-AS1, FAM32A, PRR14L, USP20, KIF21A, GTF2B, MARCKSL1, RAB10, PHKB, EXOSC10, MFN2, RAB36, TMEM87A, TTF1, SMG8, HDHD5-AS1, ATP5F1B, ERI1, OR2L13, PRPF18,
GNAI3, STK36, MCFD2, PABIR3, SYS1, KLHL21, EIF3G, RETREG3, MB, TRMT10C, COMMD1, XPA, JADE2, ARMC10, ACTL8, RTBDN, RBM5, B3GALT2, CDK5RAP1, H2AC4, SGO2, TTC3, HELQ, RABEPK, CAB39L,
TCEA1, ACER2, ZBTB49, KPNA3, SMARCA2, BZW1, ZNF449, THOC1, DMAC2, WDR3, ABHD13, ZNF148, SGCE, GCHFR, ZNF37A, NFXL1, GTPBP4, EPB41, SURF6, NDUFB6, ANKRD46, RBMXL1, IBA57, DDX1, UBA6,
NSMCE2, RPL34, WBP11, MIR148A, APPBP2, PTEN, METTL2A, BBS10, EXOC4, EIF2B4, FAM162A, HMGA1, DGCR6L, TMEM67, ADPGK, ANXA6, POLI, SNHG20, MLYCD, RIF1, IMPDH2, MTERF4, ABCB7, AFG2B, DCP2,
CEP78, OTUD7B, PAK6, PDHB, DDIT4, HS1BP3, EDC4, PNPLA4, PIGL, LIPT1, RRP7A, MTFP1, ZNF229, H4C5, GNAL, PMS2, FOXRED1, MGAT2, ETF1, GUK1, XRCC3, NCDN, IQGAP3, PSTPIP2, CBS,
CPSF1, ABHD2, FAM225A, FAM149B1, MRPS14, FBXW8, S100A11, WDR45B, NEAT1, ARL13B, SEPHS2, KLF3, TPH2, IPO11, RNF130, MRPL1, ZNF324B, TBCE, CRYL1, IDS, ZNF202, LRRC58, ARAF, SEPTIN11, SUMO3,
MAP1LC3B, HSD17B10, ZNF205, CCDC34, C2CD5, CDHR2, MRPL38, PXMP4, EXOC6B, MIR611, ZNF431, SBDSP1, ZNF780B, HARS2, KRTCAP2, PIGT, TLX1NB, DNAJC2, MIR330, ABR, ELOVL6, ZNF546, PTGER3, MANEA, SEC22B,
GUSBP4, SURF2, SPATA7, TMX2, KRT10, TPGS1, EP300, AKAP9, RNF6, DDB1, ARMC1, NSMCE3, DDX19A, GTF2H3, BFAR, CDKAL1, SIRT4, PIP4K2C, TPK1, LDHA, ARHGAP19, SETDB1, MALL, SNHG11, SDHAF1,
NFATC4, DSCR4, SNX13, TIMCC, ABHD11, POR, VPS13B, WBP1, MCPH1, MRPS25, HERPUD2, ZNF367, PFN4, CCDC13, RPE, MED18, AGPS, LRRC36, SLC25A48, NRG2, DDHD2, ATP5PO, C1D, ATF2, LSS,
GMPR2, TMEM214, PPP2R3B, PNRC1, ZNF484, NDST2, PTCD1, DCK, CDCA5, BCKDK, EMC4, PCDHB5, GEMIN7, ZNF816, UFL1, UBL5, DBN1, EEF1AKMT1, VPS8, ZNF14, HAUS7, ZNF600, ZNF230, LRRC2, ANKIB1,
IFT22, TPD52L1, SS18L2, TRIM59, NIPSNAP3A, CCDC138, ATPAF1, MIR4258, SNX17, CGB2, ZFYVE16, SCLY, EGLN3, TRIAP1, MED31, NOP53, SFXN5, SLC22A5, PRAME, RPL31, SNX9, MAP3K11, EPHA3, IL17RC, DHDDS,
OIP5-AS1, ENOX2, MCRIP2, ESCO1, PPP1R12B, MPHOSPH8, FAM43A, SUPT3H, PIP4K2B, TPX2, MRPL32, SEPTIN7P2, PPP1CB, SNX3, TTC39A, SPOCD1, IKZF5, CASP7, EVI5, UBE2D2, CENPH, PGLS, SBDS, PHB2, TPPP3,
FANCL, ZNF182, DYNC2H1, CRLF3, ULK3, KIAA0319L, LAGE3, DVL2, ALDH2, PTRHD1, ARHGAP19-SLIT1, KCTD18, PSMC3IP, POLR2J3, EIF1B, CALM1, DCLRE1C, TOMM20L, NMRAL2P, SRF, MIR2110, FSD1, TFPI, INTS12, PAGE1,
COCH, SARS1, RPS21, ADI1, TXNDC17, POT1, ZC3HC1, PHC3, ZCCHC4, KIAA1191, LITATS1, VMA12, IRF7, EXOSC5, GAR1, ISCA2, DAPK3, GMPS, ZC3H4, SERPINB1, M6PR, KCTD5, CAV1, BUB1B, PNPLA6,
GBA1LP, ZBTB33, RERE, EMC6, CDC14B, GABARAP, MIR1208, ZNF789, GHDC, API5, MIPEP, SLC37A4, CIZ1, PTPN6, ZNF384, OSBPL6, GEMIN8, SMYD5, RASGRP4, CBX1, SRGN, HIGD2B, ZNF674, SLC25A12, CYTH2,
ZNF92, NIPBL, AMACR, THUMPD3, PSMD4, CEND1, VPS33A, TAF2, MED15, WDR31, RPAP1, CLK1, N4BP2L2, TYW1, TMEM25, AP1S3, TSEN15, GYPC, TAF6, GPCPD1, TOP3B, DNAAF1, OPN3, CNNM2, MOB3A,
RARS2, EDC3, ORMDL1, TNFRSF10A, MCU, PIBF1, ABCD4, GALNT4, ZNF438, CCDC126, CCDC28A, FBXL13, HSF2BP, MYO19, RUBCN, YIF1A, GATAD1, CA8, CES2, MS4A13, YTHDF2, SLC25A5-AS1, IQCB1, PRR13, COPS7A,
TCTN1, MRPS26, FAU, STEAP1, GASK1A, HACE1, FBXO28, BTK, MCTS1, HLA-E, CIPC, CPSF2, GPR4, EFHB, EXD3, STX3, CDKL3, CCDC9, TPRKB, LHFPL5, ZNF670-ZNF695, TCTN3, PPP1R15B, AQR, ORMDL2,
CDR2, GALNT2, IDH3G, GLI4, TVP23B, FBXO9, BDH2, ARHGDIA, PCDHGA2, INVS, ZSCAN23, KDM5C, PSMA4, POMP, SPRED1, LSM5, POLR2B, TUBA1A, VTRNA1-1, MRPL49, SNAPC2, KDM5A, TRIM68, DPH5, PSMD12,
TIFA, PGBD1, ZNF786, ZNF708, ZNF774, SPAG16, EIF1B-AS1, RPS15, BLVRB, DDX24, ZNF696, TMEM192, TOMM5, CCDC163, CCDC152, SOCS4, SEC14L1, SKA3, RNU4ATAC, XRCC4, NDUFA13, PDE3B, FANCM, CHRNB4, TMX4,
PARP4, DOLPP1, ABO, RWDD2A, KANSL3, MAK, FAM66B, ASRGL1, MAP2K6, NDUFA7, ZBED5, METTL1, ATG4A, ACAT1, AQP10, FBXL3, ABHD12, BAK1, WDR27, TCTA, BTN2A2, HGS, YKT6, AP1S2, POLR2K,
INO80B-WBP1, POLR3GL, ZNF75A, SPCS2, ZNF44, LSG1, TKFC, CROT, INTS9, TRAPPC3, ADAR, HDAC6, RPS26, HSD17B4, SLC25A16, MAST1, SLC25A32, ZNF785, DNAJC16, P3H4, ZC4H2, RNF216, G2E3, NDUFA8, RPL10A,
SPAG8, GFI1B, PRPF38B, RANBP2, GPSM2, SDCCAG8, WIPF3, RIOK1, MIR3928, ENTPD4, TRIM21, CHURC1, UCK1, CENPE, TP53INP1, CCAR2, BACH2, ZNF23, SHMT2, PEX11G, DNAJC11, KANK3, SNHG3, ZNF285, PRMT7,
ASPM, PALM3, MICAL1, MIR4449, IFI27L1, KIAA0753, RFX2, GGA2, PDZD9, FAM171A2, OGG1, CAD, NSL1, SAAL1, ESD, HNRNPA1L2, CLUHP3, CHAC1, SPRYD4, SEMA3C, NDUFAF1, TCEANC, ZNF783, PPP2R3C, PPP3CB,
GPATCH4, MOCOS, ROR2, TDP2, ZNF599, MAPK1IP1L, MTMR6, CLK4, CGB1, PAIP2B, NUP43, MCM5, ACSF3, TAB1, AMER1, LPCAT2, PML, ZNF582, RPS27, BDNF-AS, HEXB, TMEM167A, ZNF347, TRAIP, STYXL1,
ERMP1, STYK1, ZNF780A, SIVA1, SLC38A7, CSRNP2, OSGIN1, FSD1L, ZNF815P, ERP29, SLC25A27, NAA11, LZTFL1, SYNJ2BP-COX16, COPE, KRI1, SDR39U1, AGK, NUBPL, BCL2L2-PABPN1, TOMM22, GNB4, CCDC22, PTPDC1, EPN1,
GNPTG, VASN, UNC93B1, JUNB, UBE2R2, ATG2B, POLR2J4, NHLRC3, TICAM2, BCAS4, MKLN1, ZNF621, EGR1, DCAF4L2, KAT8, MED25, LAMP2, ZNF669, LAS1L, RPS19BP1, B3GALT4, EXD2, ZNF644, ZNF707, LINC00221,
UBB, CBFA2T3, TXNDC16, RPL5, RWDD3, PIP4P2, C1RL, ANTKMT, MPC1, POLH, MMP17, ZW10, NOL10, CARD9, WDR83, RBSN, GUSBP1, RPF2, PHOSPHO2, SLC37A1, CDC7, NDUFS1, XPO5, DCAF7, TOR1A,
MIEF1, MLF1, MIR100HG, ATG4C, MRPS12, EIF5A, KIF15, EIF4A1, TRIM56, LINS1, SKIC8, PREPL, PLOD3, PLPP7, WDR41, RRP8, ORAI1, SEC11C, SEC22A, NUDT12, TP53, UROS, ADAT1, CYC1, MZT1,
HIPK1, PCMTD1, UEVLD, POLR1H, ANKRD20A11P, CCDC12, VTI1A, KAT2A, SYNRG, MIR718, CSTF3, PCNA, NOC4L, PGBD4, ZNF649, VDAC3, CBR4, FBXO22, TBC1D17, CASP8, URB2, CR1L, ZNF746, ZNF266, ZNF426,
EIF4EBP3, RASSF6, MRPL44, PLA2G3, ZNRF2, UBE3A, GALE, PKIB, ZNF233, SLC38A2, UBASH3A, FANCG, POMZP3, CD300A, MRPL46, CALR, DRC2, GPR160, ATP6V1H, COPS9, ZNF700, PIGY, PRPF39, NUBP1, LRRC20,
UBR1, FADS1, TSHZ1, SLC35G1, HAUS3, STRADB, NKAPP1, MAN1A1, BRMS1, RAD51B, UBL3, RPS10-NUDT3, MICU1, PEBP1, TRAPPC12, SKIC3, NF2, EAPP, GET4, SLC45A4, BAP1, HNRNPH1, IRF9, FITM2, PDLIM7,
MBTPS2, BRF2, WRAP73, RP2, CD80, SRP9, GAA, MCM8, CFAP45, NCAPD2, PCGF5, HADH, DNAJB6, CD40, ECM1, NCK1, NBR2, FANCE, ACOT9, RPL24, RTN4IP1, TIAL1, ZBTB37, AKAP17A, PC,
PPP2R1B, MIR22, C3AR1, PCCA, ZNF300, JADE1, CRYZ, MCL1, FBXW11, STEAP3, RNLS, DICER1-AS1, H2BC8, LINC00240, MRPS24, BUD13, TMEM177, SEC23IP, MPP1, HEMK1, COPS4, MINDY1, FBXL2, RRP15, CPD,
DYM, TEX261, NAALAD2, PEX3, NMT1, DGKE, ETV5, SNHG15, CLCC1, NOA1, DPH1, PRSS21, COIL, FOXO3, HOMER1, CCDC142, PALS2, OST4, CUL7, PTGER1, RHBDD1, ZNF627, PTBP2, ALKBH5, EXOSC4,
MARCHF3, TTC9B, SDAD1, GPR19, EP400, FGD2, DCAF5, H2AC21, MRPS31, DDX6, CDC27, MAP1S, ITCH, DECR2, ACTR3C, NOL9, P4HA1, MYSM1, SERINC3, IKBKG, PPM1D, SENP7, ITPKC, SYNJ1, H4C8,
FXYD5, MED30, AGL, FBXO24, PRIM1, PDCD5, UBE2V2, ZNF224, METAP2, TRMT2A, MDP1, DUSP18, HECTD3, PDIA6, RBM4B, CSTF2, CCNB1, OSGEP, CDC37L1, CCDC61, SDF4, WDR53, NCSTN, SCRN2, RHBDD2,
STRAP, PCYOX1, PLPP6, MCRS1, ZNF485, SULF2, EIF2AK1, TUBG1, URGCP, POMT2, ZNF784, SCRN1, SF3A3, DSTYK, SERGEF, ZNF589, IFNGR1, ZNF490, VPS50, ZBTB40, TMEM109, PRPS2, RPS17, SLC30A5, TRNAU1AP,
TM9SF1, CCDC159, RBBP9, PARL, BTN3A1, MUTYH, MPV17, ARMCX3, SLC25A18, FPGT-TNNI3K, ZNF133, ACTL6B, GSDME, BCOR, DGCR6, ABRAXAS2, COQ10A, ATP13A2, POLR3K, NTAN1, GSTT1, ATG12, ADD2, VPS13C, ZNF816-ZNF321P,
MIR639, BSG, ANKRD49, CNPY3, CALCOCO2, IER5L, ZNF22, SYNJ2BP, TMEM100, RPL27A, PARP14, ABCC5, DYNLT2B, NEURL2, LIG3, U2SURP, AAAS, STK16, CATSPER4, PNMA1, VTN, ANGEL1, RNF168, SAMD15, SSR2,
MFGE8, ZFP82, F2R, BATF2, COX7B, PPM1K, ASL, ZRANB2-AS1, ATG16L2, ITGB3BP, GORASP1, CSAG1, ARPC4-TTLL3, ERGIC3, FPGT, DNAJA2, KLHDC3, GUSBP11, MAT1A, TMEM62, CLU, BBS1, DNAL4, ZNF30, NIPA2,
DBR1, MRTO4, DCP1A, BMS1P4, TMEM33, GANAB, CRIPT, ANAPC7, VGF, B4GALT7, ME2, VTA1, DYNLL1, LYPD5, UFSP1, ZNF629, GEMIN4, ZNF488, ZNF445, POP5, MYB, BCL6, MOCS2, MAD2L1, COPS2,
ALAS1, SNU13, ATP5MF, CHURC1-FNTB, CYB561D1, MZT2B, CMTR2, KCTD17, HCFC1R1, NDUFA9, SELENOT, AK1, RING1, ANKZF1, RNU12, DDIT3, AAMP, FAM234A, DHRS13, PEX26, HSPA5, ZNF543, ICAM1, TEP1, KYAT3,
TBCD, YWHAZ, PCED1A, MRPS27, DNAJC24, NUP62CL, INTU, LSM3, SOAT1, KIF5A, ARG2, WDR55, MSH6, ZNF197, MTIF2, HAUS8, POLR2C, SACK1G, RIDA, DHX33, VCF1, RPLP0, SNHG8, THOP1, PSMD13,
CIB1, SLC25A39, OR51B5, RCN2, MFN1, LMOD1, HBS1L, BLOC1S2, TMEM126A, COX16, SRP19, AXIN1, PPP1CC, DMAP1, RAD9B, EIF6, SLC38A9, BOLA3-DT, NHP2, RSL1D1, PPP3R1, NSUN6, ADPRS, TBC1D12, TTBK1,
LIX1, KCNQ1OT1, POC1A, GLO1, RBM41, SFT2D3, SIKE1, SLC25A20, MIR145, MTMR9, ZBTB10, ERBIN, BAG5, STEAP1B, RERG, USP8, CEP57L1, TECR, FDPS, CRK, ZNF432, SLC25A11, CCDC191, GPRC5B, BNIP3L,
PIGM, ZNF37BP, EIF2D, NUP93, ZNF225, DHRS1, THSD1P1, SPCS1, TMEM234, FOXRED2, ECD, RINT1, PIK3IP1, MRPL23, ADAMTS4, PALB2, MLLT11, SAXO2, RRP7BP, TUBAL3, FYRD1, NOD1, RDH11, TOR1B, PIAS1,
EIF3H, ATP7A, VRK2, PCOLCE, SCAP, CLNS1A, LONP2, GPN2, TMC4, RNF2, JMJD4, CCDC47, TALDO1, NAF1, RAP2C, C1S, ITM2A, ZNF681, ODF2, ABCA17P, PSMD9, AIFM2, FAHD2A, SLC19A1, GLYR1,
TEF, USP35, CEP68, CCND1, ACADVL, TUT7, NAA30, DHFR, CEP152, IFT80, PLA2G15, AGBL3, GALM, FBXO7, MPHOSPH10, ZMYM3, SHTN1, SPECC1L, HS3ST3A1, LMBR1L, SUGT1P3, TNFRSF10B, COPS7B, ZNF883, BET1,
CCDC71L, DOP1A, BIN3, DHRS7B, ATN1, ZNF821, TBX1, OPA1, EBNA1BP2, TOMM34, ZNF843, ZNF410, CNNM4, RUFY4, PGAP3, THYN1, FYN, SRRM3, ACADM, GLUD1, MYO1F, AZIN1, FA2H, TFG, CPLX3,
METTL18, FUNDC1, ZDHHC4, ZNF461, TIMM10B, ABCA11P, POLB, JMJD1C, NDC1, MIR3655, IKZF4, RPS7, ABHD10, HDDC2, ZNF776, KNL1, BCL2L2, QPRT, ZNF770, ZNF670, BRWD1, ILK, ATXN7L1, SKP1, NR4A2,
ATF1, ZNF781, CDK7, ARL16, ZNF251, SP5, PARP10, FBXW5, MYLIP, PRKAG1, PCDHGA11, SCAF11, IL2RG, NOLC1, UNC50, LRPAP1, SWSAP1, LUC7L3, LYAR, LARS1, EDEM2, CCAR1, GPR137C, PCDHB18P, SLC25A53,
FEN1, TTC39B, CHD6, MAN1B1, RNF8, HSPA4L, CSE1L, ZNF845, FADD, LCMT2, PDS5A, ZNF283, NAP1L4, VPS37C, GNB2, TWSG1, ERLIN2, FAM204A, SLF1, MED4, CCM2, DNMBP, LBH, CWF19L1, NELFB,
METTL3, GOLGA7, SLC25A4, NPLOC4, KIN, DDX5, NAPG, CARD6, KIF6, NCKIPSD, MIR1207, CERT1, SYDE2, NUCB1, XPC, ACAA1, CHD9, EMC3, ST7-AS1, PLD3, ERMN, CTR9, CKAP2L, ATG4B, TBC1D22A,
TP53BP1, HAUS5, PMM2, WASHC5, TMEM120A, PSMC1, HNRNPUL1, FASTK, KPNA6, ATP5MC3, SNAPIN, AGFG2, ZNF33B, TAMM41, GTSF1, RNF7, GNPAT, FRA10AC1, SCO1, ZFP64, IFT56, STAG3L4, TFRC, GFER, SCN9A,
APEX1, ZNF346, TIGD7, CNPPD1, LRRCC1, OGT, DYNLRB1, WSB1, SF3B3, CANT1, BICRA, EXO5, SMARCD2, TRAPPC4, BBS7, INPP5D, MOB3B, PIGG, TNFRSF1A, GSS, FOXL2, ASTE1, TRAPPC11, ZNF501, NEK11,
HAT1, CKAP5, TTLL1, ARFGAP1, ZNF248, RSRC2, SPEF2, CIB2, HSPB1, KDELR2, SUSD1, PEX14, ZFAND5, TTC21A, UBXN2B, TRIP4, RPS24, HMGXB3, ATP6V1C1, DOK2, WDR24, ALOXE3, NFYC, TRIT1, TMX2-CTNND1,
TRAM1, SEZ6, PCIF1, TXNRD1, PUS3, MRPL20, NQO1, HACD3, ZDHHC13, PNPT1, CALR3, TMX1, CEP43, POLD2, COMTD1, ZNF761, RNF113A, PCK2, PDCD2, ZNF778, EIF2B3, ADGRV1, PRKRIP1, WASHC2C, GHRL,
GINS1, HMGCS1, PRPF31, IPO4, ATP2A3, DLEU1, PTPRN2, TGFB1, SLC12A6, NEMP2, KIZ, BIRC5, GLRX3, CEP57, CAMKMT, PSMD8, IFT70A, TSN, RBKS, MEST, BTN3A3, DPAGT1, OGFOD1, NFAT5, PPP2R1A,
ACADS, CENPV, CEP295, AARS1, SMIM26, ARGLU1, RNF25, MAPKBP1, RPS4X, FBXL6, VPS28, PLXNB2, TERC, UBALD1, REEP5, STH, PSMB6, ZNF212, PICK1, C1QL4, DYRK1B, BUD23, PSMA3, MRPL2, HCFC1,
VCL, HHIPL2, LHX4, ULK1, EARS2, ACBD5, RPS10, MAPK8IP1, VPS25, MRPL37, IFI30, MNAT1, ZMYM1, LACTB2, COMMD8, DNAJC1, KLF10, NFKB1, ACP2, TBC1D13, ESF1, MRPS10, P4HTM, DNAJC12, H1-10-AS1,
PCDHB12, MAGOH, NEK5, MIR3178, HARS1, RPS23, CCNC, R3HCC1, ADGRB3, LIN37, ZNF571, GIMAP2, RNF10, TMEM209, EMC1, AQP8, GPATCH8, DCPS, ST20-MTHFS, RNF146, SAT1, NPRL2, MOCS1, ITIH4, DNAJC9,
RAMAC, CCDC8, XRCC1
